GO term: deoxyribose phosphate catabolic process
Species: Canis lupus familiaris
Database: Gene Ontology annotations
Description: The chemical reactions and pathways resulting in the breakdown of deoxyribose phosphate, the phosphorylated sugar 2-deoxy-erythro-pentose.
Identifier: GO:0046386
Synonyms: deoxyribose phosphate breakdown; deoxyribose phosphate catabolism; deoxyribose phosphate degradation
Parent terms: is a organophosphate catabolic process; is a carbohydrate derivative catabolic process
Child terms with annotated genes: purine deoxyribonucleotide catabolic process (9); deoxyribonucleoside triphosphate catabolic process (7); pyrimidine deoxyribonucleotide catabolic process (7)
Aspect: biological process
Evidence codes: IEA electronic annotation

Genes annotated directly (1):
- DERA (deoxyribose-phosphate aldolase): involved in, IEA

Further genes annotated to more specific terms (16):
A0A8I3PG32, DCTPP1, ITPA, SAMHD1, NUDT15, URAD, NT5C, DPYS, NT5M, A0A8I3RXP1, DUT, NT5C1A, ADA, XDH, PNP, NUDT18
